# dorsal part of alar p3

Organism: Mus musculus
Source: Enrichr library Allen Brain Atlas
Set type: genes expressed above or below the brain average in a brain structure
Resource: http://www.brain-map.org/

Up-regulated or higher (301):
1700024G13Rik, Aadacl4, Acaa2, Ace, Adgrd1, ADH1C, Adra2b, Ak7, Mak, Amotl1, Ankrd44, Ano1, Ap4m1, Apobec4, Apold1, Aqp1, Arvcf, Avp, Awat2, Axin2, Bahcc1, Brd1, Brdt, C10ORF107, C14ORF39,
C15ORF26, C16ORF54, C1ORF189, C1ORF192, C20ORF96, C22ORF23, C2ORF40, C9ORF117, C9ORF135, Ca9, Cacna1g, Cacng5, Calb2, Calml4, Capsl, Cartpt, Casd1, Ccdc136, Ccdc180, Ccl25, Cd3d, Cd55, Cd63, Cd9, Cdhr4,
Cep152, Cfap100, Cfap65, Chst10, Cib4, Cldn2, Clu, Cnmd, Cnn2, Cntnap3, Col18a1, Col8a2, Col9a3, Crb1, Crls1, Ctps1, Ctsc, Cyld, Dbi, Dcdc5, Ddah1, Ddr1, Dennd2c, Dlec1, Dnai3,
Dnali1, Drc11, Dsg2, Dsg4, Dydc2, Dynlrb2, Dynlt4, Ecel1, Echdc2, Eef1d, Efhc1, Efhc2, Elmo3, Enkur, Entpd1, Eomes, Epgn, Epha1, Ero1b, Esr2, Esyt3, Ezr, Fah, Fam151b, Fap,
Fbxl13, Fem1c, Fmnl3, Fmo2, Folr1, Foxj1, Frmpd2, Fzd7, Gabrg1, Galnt5, Gbx2, Rgs16, Gdpd2, Gli2, Glp1r, Got1l1, Gpr153, Gpr17, Gpr22, Gpr4, Gpx1, Gpx8, Greb1, Grid2ip, Grik1,
Grin2d, Grk5, Grm1, Gstm2, Ngb, Hc, Hfm1, Hnrnph3, Hsh2d, Hydin, Ibsp, Id4, Idh2, Igsf5, Il10ra, Il18rap, Il20, Inpp4b, Insrr, Irf8, Irx4, Kcnk16, Kcnmb1, KIAA2018, Kif6,
Kif9, Kl, Krt18, L1cam, Lama3, Lef1, Lilrb4a, LOC101929327, Lrp10, Lrrc23, Lrrc36, Lrrc46, Lrrtm2, Lrtm2, Ltbp1, Lzts1, Magel2, Maoa, Maob, Map3k15, Mapk15, Mcub, Mefv, Meig1, Mesd,
Mfrp, Mrpl41, Mttp, Musk, Myo7a, Naaa, Necab1, Nek11, Nid2, Nkd1, Npb, Npl, Ntrk1, Odad1, Odad2, Odad4, Odf1, Oprm1, Or13j1, Or4k5, Oxt, P2ry1, Pak1ip1, Pappa2, Pbxip1,
Pcolce2, Pcsk2, Pdgfra, Pgls, Phf5a, Pla2g3, Plekhg1, Plxnb2, Pnrc2, Pola1, Postn, Ppil6, Prelp, Prkcd, Prkch, Prkg2, Prlr, Prox1, Ptpn3, Pyy, Ramp3, Rarres2, Rbfox1, Rcn1, Rdh5,
Reg4, Ripor2, RNASET2, Rorb, Rreb1, Rrm2, Rspo1, S100a13, Samd5, Saxo4, Scn3a, Scn5a, Sdc2, Serpinh1, Sfxn1, Sh3bgrl, Shc1, Slc25a13, Slc2a1, Slc31a1, Slc45a2, Slc9a3, Slitrk6, Sntb1, Snx29,
Snx31, Sorbs3, Sostdc1, Sox2, Spag16, Spag8, Spata18, Spata22, Spint2, Steap1, Syt10, Syt6, Tcf7l2, Tekt1, Polk, Thbs2, Timp3, Tlr9, Tm4sf1, Tm4sf20, Tmem212, Tmem215, Tnfsf13, Tom1, Tox,
Traip, Trpc4, Trpv4, Tshr, Tsku, Tspan33, Tspan4, Ttc12, Ttc21a, Ttll8, Ttr, Ubxn10, Usp18, Vangl1, Vwa3a, Wdr6, Xirp1, Xkr9, Xpr1, Zc3h12c, Zfhx3, Zfp423, Zfp474, Zfp521, Zic1,
Zmat4

Down-regulated or lower (300):
Abcb9, Abhd11, Ablim2, Abraxas1, Acbd6, Ada, Adgrl2, Afg1l, Agtr1a, Aire, Akt1s1, Ankrd49, Ap4b1, Apaf1, Aplnr, Arhgef12, Arl5a, Armcx5, Atmin, Atp12a, Atp4a, Atpaf2, Aurkb, Bcl7b, Best2,
Bfar, Btk, C12ORF42, C16ORF59, C18ORF8, C1ORF233, C2ORF43, C2ORF68, C5ORF63, C8ORF33, C9ORF16, Camk2g, Cand2, Ccdc126, Ccdc63, Cckar, CCL21, Cdk5, Cdkn2d, Celsr2, Chchd5, Chek1, Cmtm3, Col4a2, Commd5,
Cox10, Cpeb1, Cpn2, Cryba1, Csnk2b, CXORF21, Dab2ip, Dcaf17, Dcaf4, Dhrs7c, Dhx34, Diablo, Dnajb12, Dpf2, Dpysl4, Dram1, Duoxa1, Efna3, Ehd3, Enox2, Erbb2, Etv6, Fam168b, Fbxo2, Fbxo34,
Fbxo46, Fbxw5, Fhl2, Flnc, Fsd1l, Fstl3, Fundc1, Gabrp, Gal3st4, Galnt11, Gatad2a, Gbp5, Gcgr, Gdf7, Gfpt2, Glcci1, Gls2, Gnaz, Gnpda1, Gpr75, Gripap1, Guca1b, Hars1, Hemk2, Herpud2,
Hif1an, Hlcs, Hmox2, Hmx3, Hnf1b, Hoxa9, Hsd17b2, Htr3b, Ica1, Idnk, Ift20, Inpp5e, Irak4, Irf2, Jarid2, Kash5, Kcnab3, Kcnc4, Kcnj11, KIAA0196, KIAA0586, KIAA1522, Klc2, Krt4, L2hgdh,
L3mbtl4, Lman2, LOC100129361, Lrrc49, Lysmd2, Mab21l3, Mapk6, Mbnl3, Mcrip2, Mef2b, Mfsd6, Mgst3, Mindy1, Mlxipl, Mpo, Mrpl22, Mrpl53, Mrps12, Mrps18b, Mrps25, Msrb2, Mst1r, Mtf1, Myl9, Mypn,
Naa10, Naa15, Ndufb2, Nfkbie, Nfyb, Nop53, Nrcam, Nudt19, Numa1, Nup42, Olfml2b, Osbpl6, Pcdh7, Pdk3, Pef1, Peli3, Pex14, Phospho1, Pigt, Poc5, Pofut4, Polr2b, Pop5, Ppip5k2, Ppp1r7,
Ppp2r2b, Ppp2r3c, Ppp4r3b, Prelid3a, Prelid3b, Rax, Prmt7, Prmt9, Prrg2, Ptgir, Pxmp4, Pxn, Rabep2, Rara, Rbm38, Rigi, Rnf157, Rnf185, Rnf19b, Rnf40, Rnpepl1, Romo1, Rpp25, Rragb, Samd15,
Sbsn, Sclt1, Scnn1b, Scrt1, Sdhaf3, Septin14, Serpine1, Sfrp1, Sfxn4, Sgcz, Siglece, Sinhcaf, Sirt3, Sirt5, Sirt6, Slc17a7, Slc22a16, Slc35h1, Slc38a7, Slc45a3, Slc4a7, Slc6a8, Slc7a14, Slc7a2, Slc7a6os,
Slco4a1, Smcr8, Smg5, Sms, Soat2, Sox15, Sox21, Srp54a, Sstr3, St3gal3, St3gal5, St8sia5, Stat1, Stk35, Stn1, Stx8, Stxbp1, Svip, Syn3, Syncrip, Syt2, Szt2, Tada2b, Taf13, Tbc1d23,
Tbp, Tcerg1, Tfap2a, Tgfbrap1, Tle6, Tlx3, Tm4sf4, Tmem117, Tmem134, Tmem135, Tmem143, Tmem218, Tmem80, Tmprss11d, Tmprss11f, Tmprss4, Tnfrsf12a, Tnk2, Tpbg, Traf3ip3, Trappc4, Tsc22d2, Tsen2, Tsen54, Tsga10ip,
Tubd1, Txk, Txndc15, Ubd, Ube3b, Ubxn8, Ugt2a3, Uncx, Vamp1, Vps18, Washc4, Wdr18, Wee1, Wnt1, Yju2b, Ypel5, Zdhhc13, Zfand2b, Zfp202, Zfp691, Zfyve9, ZNF358, ZNF362, Zzef1, Zzz3
